Organism: Homo sapiens
Source: DisGeNET, all sources
Class: Anatomical Abnormality

Score 0.1 to 0.3 (9):
BMP4, CDH1, DLG1, DLX4, IRF6, MSX1, NECTIN1, TP63, ARHGAP29

Disease: Abnormal number of permanent teeth
UMLS: C4023573
